Organism: Homo sapiens
Source: miEAA, GO Annotations indirect mature

microRNAs (8):
- hsa-miR-26b-5p
- hsa-miR-335-5p
- hsa-miR-3667-3p
- hsa-miR-4685-5p
- hsa-miR-6734-3p
- hsa-miR-6837-5p
- hsa-miR-7113-5p
- hsa-miR-8485

microRNA set: regulation of humoral immune response (GO:0002920)
